Organism: Mus musculus
Source: Gene Ontology annotations
Aspect: biological process
Evidence codes: IBA biological aspect of ancestor; IDA direct assay; IEA electronic annotation; IMP mutant phenotype; ISO sequence orthology; ISS sequence or structural similarity

Genes annotated directly (8):
- Bag5 (BCL2-associated athanogene 5): involved in, ISS; IEA; ISO
- Fyn (Fyn proto-oncogene, Src family tyrosine kinase): involved in, ISO; IEA
- Gata4 (GATA binding protein 4): acts upstream of, IDA (occurs in cardiac muscle cell) PMID:25590961
- Gpx1 (glutathione peroxidase 1): acts upstream of or within, IMP (negatively regulates intrinsic apoptotic signaling pathway in response to oxidative stress) PMID:16373599
- Hspb1 (heat shock protein family B (small) member 1): involved in, IDA PMID:15731106; IEA; ISO
- Nme5 (NME/NM23 family member 5): acts upstream of or within, IDA PMID:12788088 | involved in, IBA
- Park7 (Parkinson disease (autosomal recessive, early onset) 7): acts upstream of, IMP (part of cellular response to glyoxal) PMID:22523093; ISO
- Ppia (peptidylprolyl isomerase A): involved in, ISS; ISO

Genes annotated directly: involved in, IEA; ISO (5):
- Mapk7 (mitogen-activated protein kinase 7)
- Nfe2l2 (nuclear factor, erythroid derived 2, like 2)
- Nol3 (nucleolar protein 3 (apoptosis repressor with CARD domain))
- Sirt1 (sirtuin 1)
- Sod2 (superoxide dismutase 2, mitochondrial)

Further genes annotated to more specific terms (18):
Akt1 Atf4 Ca3 Cpe Ctnnb1 Fbxo7 Fgf2 Fzd1 Hif1a Hsph1 Il10 Nono Pink1 Prkn Pycr1 Rack1 Trap1 Wnt1

GO term: negative regulation of oxidative stress-induced intrinsic apoptotic signaling pathway
Any process that stops, prevents or reduces the frequency, rate or extent of an oxidative stress-induced intrinsic apoptotic signaling pathway.
Identifier: GO:1902176
Synonyms: down regulation of intrinsic apoptotic signaling pathway in response to oxidative stress; down-regulation of intrinsic apoptotic signaling pathway in response to oxidative stress; downregulation of intrinsic apoptotic signaling pathway in response to oxidative stress; negative regulation of intrinsic apoptotic signaling pathway in response to oxidative stress
Parent terms: is a regulation of oxidative stress-induced intrinsic apoptotic signaling pathway; is a negative regulation of intrinsic apoptotic signaling pathway
Regulates: negatively regulates intrinsic apoptotic signaling pathway in response to oxidative stress
Child terms with annotated genes: negative regulation of oxidative stress-induced neuron intrinsic apoptotic signaling pathway (15); negative regulation of intrinsic apoptotic signaling pathway in response to hydrogen peroxide (7)
